Organism: Escherichia coli K-12
Source: iModulonDB, PRECISE 278
Method: independent component analysis of RNA-seq profiles; genes with weights of opposite sign move in opposite directions

Genes (11):
- ptsI (PTS enzyme I): weight -0.300
- dhaL (dihydroxyacetone kinase subunit L): weight +0.236
- dhaK (dihydroxyacetone kinase subunit K): weight +0.235
- dhaM (dihydroxyacetone kinase subunit M): weight +0.219
- mtlA (mannitol-specific PTS enzyme IICBA component): weight +0.158
- galP (galactose:H(+) symporter): weight +0.153
- mtlD (mannitol-1-phosphate 5-dehydrogenase): weight +0.124
- manY (mannose-specific PTS enzyme IIC component): weight +0.117
- ptsG (glucose-specific PTS enzyme IIBC component): weight +0.116
- manX (mannose-specific PTS enzyme IIAB component): weight +0.116
- manZ (mannose-specific PTS enzyme IID component): weight +0.106

iModulon: DhaR/Mlc
Regulator: DhaR or Mlc
Function: Dihydroxyacetone kinase and phosphotransferase systems
Category: Carbon Source Utilization
